Cell type: Midbrain dopamine neuron, Brain
Species: Mus musculus
Database: CellMarker 2.0
Papers: Single-cell RNA sequencing reveals midbrain dopamine neuron diversity emerging during mouse brain development. Nature communications 2019 (PMID 30718509)
Tissue: Brain
Condition: normal

Marker genes (1):
- Pitx3 (paired-like homeodomain transcription factor 3): experiment (PMID 30718509)
